Organism: Drosophila melanogaster
Source: Alliance of Genome Resources curated wild-type expression

Genes expressed here (1):
- acj6 (abnormal chemosensory jump 6): (adult stage, in situ reporter) PMID:20808769

Structure: adult antennal lobe projection neuron DP1m adPN
Adult uniglomerular antennal lobe projection neuron from the ad neuroblast lineage with dendrites that mainly innervate antennal lobe glomerulus DP1m. It is the first neuron born from neuroblast ALad1 during embryogenesis (Yu et al., 2010). The axonal terminals in the lateral horn branch extensively and occupy large regions of this neuropil (Ai et al., 2013). There is one of these per hemisphere, it fasciculates with the medial antennal lobe tract and it is cholinergic (Ai et al., 2013; Bates et al., 2020).
Identifier: FBbt:00067021
Synonyms: DP1m adPN; DP1m_adPN
Parent terms: is a persistent antennal lobe projection neuron; is a adult antennal lobe projection neuron DP1; is a adult olfactory projection neuron; is a antennal lobe projection neuron to mushroom body; is a adult antennal lobe projection neuron to lateral horn; is a adult cholinergic neuron; is a adult uniglomerular antennal lobe projection neuron adPN
